# tubb

Organism: Homo sapiens
Source: Harmonizome dataset GeneRIF Biological Term Annotations
Set type: biological term
Association: gene-biological term associations from literature-supported statements describing functions of genes
Measurement: association by literature curation

tubulin, beta class I. This gene encodes a beta tubulin protein. This protein forms a dimer with alpha tubulin and acts as a structural component of microtubules. Mutations in this gene cause cortical dysplasia, complex, with other brain malformations 6. Alternative splicing results in multiple splice variants. There are multiple pseudogenes for this gene on chromosomes 1, 6, 7, 8, 9, and 13. [provided by RefSeq, Jun 2014] (NCBI Entrez Gene Database, 203068)

Genes (5):
LRRK2 TUBB TUBB1 TUBB4A TUBB6
